# Breast cancer stem-like cell, Breast, Breast Cancer

Organism: Homo sapiens
Source: CellMarker 2.0
Tissue: Breast
Condition: Breast Cancer

Marker genes (2):
- CD44 (CD44 molecule (IN blood group)): experiment (PMID 32002293)
- GD2: experiment (PMID 32002293)

Papers: GD2-targeted chimeric antigen receptor T cells prevent metastasis formation by elimination of breast cancer stem-like cells. Oncoimmunology 2020 (PMID 32002293)
